ZNF300 (zinc finger protein 300)
Homo sapiens, ChEA3 tissue library, fibroblast

Content: genes co-expressed with the factor in samples of this tissue

Co-expressed genes (300):
AC087499.9 PLAC1 RP11-493G17.4 ASNSP4 ATP8B3 UBE2Q2P4Y UBE2Q2P5Y RP5-849H19.2 MTND5P6 HSPE1P16 LLPHP1 RP11-403N16.5 RP4-566D2.1 NOP56P2 SCAPER AC005480.1 EEF1A1P41 AC007790.4 CEP164P1 SH3YL1 AC073410.1 RP11-649E7.8 HMGN3P1 TAS2R43 RP11-673D15.8
NFRKB GHR RP11-24B13.2 RP5-1041C10.3 AC159540.14 CYCSP11 GEMIN8 ATP5PBP1 RP11-290L7.3 ZNF655 RP11-211A18.2 NOP56P3 SENP1 SLC36A1 CDYL RP11-359M6.2 RPS4XP23 MYEF2 DGKH USP32 GPSM2 CERKL ENKUR RP11-395M19.1 CCDC138
SECISBP2 CASD1 JAK2 CBR3 RP3-403A15.5 FNTA LCORL COX17P1 TXNP6 MAPRE2 LRRC34 PRDM4 RP11-566K19.8 ASGR2 OR5E1P NAXE TRPC6 TPM3P9 CASP8AP2 RP11-241J12.3 AGTR1 ABCA17P ANKRD36C KIF20B GTF2A1
BUB1 RP11-51L5.2 TANGO6 CH17-262O2.2 SACK1D SIN3A RP11-8P13.1 INSIG2 FOXJ3 FAR2 PHKA2 ARID2 CENPF KCNH1 LRR1 CDHR3 RSPH14 POP1 NUP85 ZNHIT6 EXOSC8 MYO1H PAXBP1 KRT18P52 RBBP9
OTUD3 CDCA7L HLTF SMURF2P1 SUCLG2P2 ATP2B1 BTK TRUB2 GK5 SASS6 FOXN2 NMB INTS2 TTLL6 SMIM35 TINF2 UGCG TAF9BP1 CEP78 NOD1 KATNBL1P6 CDC42BPA RP11-7F18.1 PAN2 AC243945.1
MOSPD1 KLHL27 CEP57L1 RARS1P1 EXOSC2 RP11-1094M14.7 IFT70B RP11-462B18.1 N4BP2L2 TAS2R30 SLC35E1 TMPO NUF2 NUDT21 RPS15AP18 NUP58 PRAMEF19 CENPN SMU1 OPN3 SMYD2 MSH2 PRPF38A ANKRD20A17P CHRM3
MSH3 AC073063.10 FAIM RPIA PIK3R3 KNTC1 CNOT10 EIF1P5 MSH6 AC073610.5 CBFB CPAP OR1J1 SERPINB11 CRYBG1 TEFM MBTD1 DHRS11 KIF23 PWWP2A ADGRG6 BMS1P1 NPIPP1 HROB FAM133CP
CHRNB1 IKZF2 C1orf141 DCAF1 ZNF714 E2F3 EIF2B5 CIP2A AC073052.1 DBF4 UBE2T PTCD3 INTS7 CFAP70 UBXN7 SEH1L ESPL1 ESCO2 LRRC8D CIAO2A ALDH7A1 NUP107 SMC6 FAM182B RP11-139K1.2
NUP155 CTD-2503O16.1 TRIM66 PRR5-ARHGAP8 ARMCX7P ZNF229 KNL1 TCF7L2 ATP5MFP1 SLC33A1 ZNF730 ISCA1P2 RP11-504P24.3 GPR18 BNIP3P30 NPIPA7 HNRNPC ARHGAP11A TTC33 RP11-73B8.2 ESRRG TTC23 AGAP12P ZNF788P OOEP
RBM17 AP1G2 RP11-15J10.1 E2F2 GRTP1 CCT5 CEP192 RP11-290D2.5 GDAP1 IVNS1ABP LIFR SYNRG ZFP30 FKTN AC105402.2 PSPH PRUNE1 ATAD5 TCERG1 EIF3EP2 RP11-484L7.2 SRSF10 ZNF676 ZNF134 RASGRP4
NVL MMP16 CTNNA2 TRIM55 MTX3 CRK LRPPRC RAB28 PCMT1 SS18L2 ZNF529 SET TOPBP1 RP11-702L6.1 SKP2 ZNF738 NSUN3 MPHOSPH9 TUBGCP5 CENPU DNA2 PARP2 PTBP2 RPL30P7 AL049758.2
SLC10A1 CSE1L NRIP3 MINPP1 LSM6P2 MRPS30 UBE3D ZNF708 RPSAP13 HELLS RP11-98J23.2 ZNF492 PDZD8 H2AZ2 XAGE5 USP37 CHN2 TPR DNAJC16 MPP7 CCT6A MIER3 PLCZ1 PAK1 AC073072.1
